cellular response to glucocorticoid stimulus
Homo sapiens, Gene Ontology annotations

Any process that results in a change in state or activity of a cell (in terms of movement, secretion, enzyme production, gene expression, etc.) as a result of a glucocorticoid stimulus. Glucocorticoids are hormonal C21 corticosteroids synthesized from cholesterol with the ability to bind with the cortisol receptor and trigger similar effects. Glucocorticoids act primarily on carbohydrate and protein metabolism, and have anti-inflammatory effects.

Identifier: GO:0071385
Parent terms: is a response to glucocorticoid; is a cellular response to corticosteroid stimulus
Child terms with annotated genes: cellular response to corticosterone stimulus (1); cellular response to cortisol stimulus (1); cellular response to dexamethasone stimulus (17)
Aspect: biological process
Evidence codes: IBA biological aspect of ancestor; IDA direct assay; IEA electronic annotation; IEP expression pattern; ISS sequence or structural similarity; TAS traceable author statement

Genes annotated directly (13):
- UBE2L3 (ubiquitin conjugating enzyme E2 L3): involved in, IDA PMID:17003263
- ZNF764 (zinc finger protein 764): involved in, IDA PMID:28139699
- FAM107A (family with sequence similarity 107 member A): involved in, ISS; IEA
- NR3C1 (nuclear receptor subfamily 3 group C member 1): involved in, IDA PMID:28139699; IDA PMID:9353307
- ZFP36 (ZFP36 zinc finger CCCH-type): involved in, IDA PMID:20166898; IEA
- ANXA1 (annexin A1): involved in, IDA PMID:2936963; IBA; IEA
- ISL1 (ISL LIM homeobox 1): involved in, ISS; IEA
- ZFP36L1 (ZFP36 like 1 zinc finger CCCH-type): involved in, IDA PMID:20166898; IEA
- HNRNPU (heterogeneous nuclear ribonucleoprotein U): involved in, IDA PMID:9353307
- REST (RE1 silencing transcription factor): involved in, IDA PMID:17984088
- NEUROD1 (neuronal differentiation 1): involved in, IEP PMID:19619559
- BCL2L11 (BCL2 like 11): involved in, TAS PMID:20371704
- ZFP36L2 (ZFP36 like 2 zinc finger CCCH-type): involved in, IDA PMID:20166898; IEA

Genes annotated directly: involved in, IBA (12):
- SSTR2 (somatostatin receptor 2)
- SSTR4 (somatostatin receptor 4)
- SSTR5 (somatostatin receptor 5)
- UGT1A1 (UDP glucuronosyltransferase family 1 member A1)
- UGT1A10 (UDP glucuronosyltransferase family 1 member A10)
- UGT1A3 (UDP glucuronosyltransferase family 1 member A3)
- UGT1A4 (UDP glucuronosyltransferase family 1 member A4)
- UGT1A5 (UDP glucuronosyltransferase family 1 member A5)
- UGT1A6 (UDP glucuronosyltransferase family 1 member A6)
- UGT1A7 (UDP glucuronosyltransferase family 1 member A7)
- UGT1A8 (UDP glucuronosyltransferase family 1 member A8)
- UGT1A9 (UDP glucuronosyltransferase family 1 member A9)

Genes annotated directly: involved in, IEA (8):
- GSTP1 (glutathione S-transferase pi 1)
- EDN1 (endothelin 1)
- MT-ND3 (mitochondrially encoded NADH dehydrogenase 3)
- HMGCS2 (3-hydroxy-3-methylglutaryl-CoA synthase 2)
- GSK3B (glycogen synthase kinase 3 beta)
- STC1 (stanniocalcin 1)
- GSK3A (glycogen synthase kinase 3 alpha)
- FLT3 (fms related receptor tyrosine kinase 3)

Further genes annotated to more specific terms (18):
AQP1, ASS1, ATP5F1A, AXIN2, CASP9, CFLAR, ERRFI1, FECH, FOXO3, KLF9, PCK1, PCK2, SERPINF1, SRD5A1, TBX2, TFAP4, TGFB1, USP8
